Organism: Homo sapiens
Source: MSigDB 2026.2.Hs, GO biological process

Members (5):
MLH1, MSH2, PMS2, TGFB1, TNFSF13

Set: GOBP_POSITIVE_REGULATION_OF_ISOTYPE_SWITCHING_TO_IGA_ISOTYPES
positive regulation of isotype switching to IgA isotypes
Exact source: GO:0048298
